GO term: active transmembrane transporter activity
Species: Drosophila melanogaster
Database: Gene Ontology annotations
Description: Enables the transfer of a specific substance or related group of substances from one side of a membrane to the other, up the solute's concentration gradient. The transporter binds the solute and undergoes a series of conformational changes. Transport works equally well in either direction.
Identifier: GO:0022804
Synonyms: active carrier activity; carrier activity; permease activity; pump activity
Parent terms: is a transmembrane transporter activity
Child terms with annotated genes: monoamine transmembrane transporter activity (6); secondary active transmembrane transporter activity (131); primary active transmembrane transporter activity (129)
Aspect: molecular function
Evidence codes: ISS sequence or structural similarity

Genes annotated directly (1):
- Oatp30B (Organic anion transporting polypeptide 30B): enables, ISS

Further genes annotated to more specific terms (260):
VAChT mt:ND1 CG11898 CG14621 ClC-c Vha16-2 Atet Vha68-2 osy CG14971 Ntl Abcd3 CG31213 Mpcp1 CG10505 Mrp5 CG9663 Oatp33Ea Dic3 CG11147 VGlut VhaM9.7-d CG14744 CG2901 CG13223
Vha100-1 CG5002 CG9270 CG3592 CG8850 CG7720 Vha44 Ant2 Oatp58Db Vha100-5 VhaM9.7-c Oatp58Dc Hmt-1 Mdr50 Vha26 CG10226 Calx GC1 CG31793 mt:CoII ND-51 CG13796 ine CG16700 Nha1
MFS16 Mpcp2 Vha100-3 blot Abcd1 Mdr65 mah CG1801 CG8399 Nckx30C Oatp33Eb CG7627 CG42322 VhaSFD st MFS9 rumpel PMCA SLC5A11 SerT Vha16-1 rdog CG31668 CG43066 Letm1
Tango9 CG31121 CG4991 ldd sea Eaat1 Picot CG5853 ND-23 DAT Zip71B CG32091 prt ND-20L CG31904 NKCC nac Vha36-1 CG31792 Prestin CG12773 salt CG1090 ND-24L Tpc1
mt:ND3 hrm Mvl CG2187 mt:CoI ND-49L CG6052 bw bdg nemy CG1698 CG12061 CG14743 Vha14-2 lovit foi CG43672 Vha100-4 CG1494 Sur Eaat2 Ucp4A CG33296 Atpalpha CG13794
CG10804 Vha36-3 mt:ND4L SERCA Eato CG4822 Oatp26F DPCoAC Tpc2 Dic1 Ndae1 CG1275 ND-30 Nha2 Mrp4 ND-20 RFeSP CG8195 SPoCk Vha68-1 Hsc70-3 Oatp58Da snu zyd mt:ND4
MCU Cyt-c1 List NaPi-T CG3156 Mdr49 CG10165 PXo Vha16-5 mt:Cyt-b Bcs1 ND-75 mt:ND2 NaPi-III Vmat CG10413 ND-24 Nhe1 frc CG31262 Slc45-1 aralar1 ND-51L1 CG7806 bumpel
mt:CoIII CG32669 l(2)k05819 ATP7 MRP CG33124 Ncc69 CG8051 Vha14-1 CG13793 Cftr VhaPPA1-1 CG42816 CG5989 MFS18 Vha13 ABCB7 CG7536 sesB VhaM9.7-a Smvt CG6230 Vha68-3 mt:ND5 mt:ND6
CG10481 ClC-b CG17167 anne CG9664 Cyt-c1L CG8908 NAAT1 Abca3 Oatp74D VGAT w E23 CG3164 yin CG5687 Vha55 CG13077 Vha16-4 CG15279 Nhe3 Nhe2 CG10337 CG31689 ND-51L2
CG5348 l(2)03659 Gat VhaM9.7-b JYalpha VhaAC39-2 CG1824 CG6293 dmGlut CG10444 VhaPPA1-2 Vha36-2 kumpel CG4476 CG13078 Ae2 SCaMC CG13795 kcc Ent3 CG5281 CG11069 CG17646 CNT1 Vha100-2
ChT CG15719 CG12376 VhaAC39-1 ND-49 CG2076 GC2 CNT2 Vha16-3 GlyT
